Organism: Homo sapiens
Source: Probes & Drugs

Targets (15):
- CA1 (carbonic anhydrase 1): biochemical pActivity 5.1
- CA12 (carbonic anhydrase 12): biochemical pActivity 7.27
- CA13 (carbonic anhydrase 13): biochemical pActivity 5.38
- CA14 (carbonic anhydrase 14): biochemical pActivity 5.64
- CA2 (carbonic anhydrase 2): biochemical pActivity 5.41
- CA3 (carbonic anhydrase 3): biochemical pActivity 5.61
- CA4 (carbonic anhydrase 4): biochemical pActivity 5.28
- CA5A (carbonic anhydrase 5A): biochemical pActivity 5.04
- CA5B (carbonic anhydrase 5B): biochemical pActivity 5.41
- CA6 (carbonic anhydrase 6): biochemical pActivity 5.08
- CA7 (carbonic anhydrase 7): biochemical pActivity 5.12
- CA9 (carbonic anhydrase 9): biochemical pActivity 7.05
- CACNA1B (calcium voltage-gated channel subunit alpha1 B): blocker, inhibitor; drug target
- HTR3A (5-hydroxytryptamine receptor 3A): antagonist
- SV2A (synaptic vesicle glycoprotein 2A): agonist, inhibitor, modulator; biochemical pActivity 5.95; drug target

Compound: LEVETIRACETAM
